Gene list: chromosomal region (GO:0098687)
Species: Drosophila melanogaster
Database: FlyEnrichr library GO Cellular Component 2018
Set type: genes annotated to a Gene Ontology cellular component

Genes (131):
Ada3, ADD1, Adf1, Asciz, ash2, Atf-2, aurB, aust, barr, BEAF-32, Blm, borr, cal1, Cap-D3, Cap-G, cav, Cdk12, Cdk9, Cenp-C, CG11788, CG18178, CG8677, chb, Chd1, Chro,
cid, cnc, Cp190, CycB, CycT, dany, Det, egg, Elba2, EloC, flfl, G9a, Gcn5, Gug, HDAC1, HipHop, Hmr, HP1b, HP1c, HP4, HP5, HP6, Hrb87F, Hrb98DE, Hsp83,
Incenp, JIL-1, Keap1, Klp10A, lawc, Lhr, mam, Marcal1, MBD-R2, mei-S332, Mhc, Mis12, Mlf, mod(mdg4), Moe, mof, moi, ms(3)K81, msl-3, mu2, Ndf, Nipped-A, Nlp, Noa36, nsl1,
Nup50, Nup98-96, p53, Parp1, Pep, pho, piwi, Polr2A, Polr2C, Polr2D, Pp4-19C, PPP4R2r, prod, Psc, pzg, Rcd5, RecQ4, REG, Rif1, Rm62, RpL11, sba, scf, Sec13, solo,
Spps, spt4, Spt5, Spt6, sqd, Sry-beta, Sry-delta, Sse, Su(Tpl), Su(var)2-HP2, Su(var)205, Su(var)3-7, Su(var)3-9, sunn, SuUR, TH1, tHMG1, tHMG2, thoc7, Tip60, Top1, trr, Ubi-p5E, Utx, vig,
vig2, vtd, woc, XNP, Xpd, z
